# positive regulation of reactive oxygen species metabolic process

Organism: Xenopus tropicalis
Source: Gene Ontology annotations
Aspect: biological process
Evidence codes: ISS sequence or structural similarity

Any process that activates or increases the frequency, rate or extent of reactive oxygen species metabolic process.

Genes annotated directly (1):
- romo1 (reactive oxygen species modulator 1): acts upstream of or within, ISS

Identifier: GO:2000379
Synonyms: positive regulation of reactive oxygen species metabolism; positive regulation of ROS metabolic process
Parent terms: is a positive regulation of metabolic process; is a regulation of reactive oxygen species metabolic process
Regulates: positively regulates reactive oxygen species metabolic process
